GO Biological Process Annotations 2025
Organism: Homo sapiens
Source: Harmonizome
curated annotations of genes with biological processes

ADIPOQ, GAS6 (regulation of renal albumin absorption; Any process that modulates the frequency, rate or extent of renal albumin absorption. (Gene Ontology, GO_2000532))
BPIFA1 (immune response in nasopharyngeal-associated lymphoid tissue)
PLPP6 (geranylgeranyl diphosphate catabolic process)
RFK (flavin-containing compound biosynthetic process; The chemical reactions and pathways resulting in the formation of a flavin, any derivative of the dimethylisoalloxazine (7,8-dimethylbenzo[g]pteridine-2,4(3H,10H)-dione) skeleton, with a substituent on the 10 position. (Gene Ontology, GO_0042727))
SLC3A2, SLC43A2, SLC7A5 (methionine transport; The directed movement of methionine, 2-amino-4-(methylthio)butanoic acid, into, out of or within a cell, or between cells, by means of some agent such as a transporter or pore. (Gene Ontology, GO_0015821))
APOBEC3C, APOBEC3G, CDA, CDADC1, DCTD (cytidine catabolic process; The chemical reactions and pathways resulting in the breakdown of cytidine, cytosine riboside, a widely distributed nucleoside. (Gene Ontology, GO_0006216))
ALDH1A1, CARNS1, GAD1, GAD2, PAH, SLC38A1 (amino acid biosynthetic process)
CCL5 (activation of phospholipase D activity; Any process that initiates the activity of inactive phospholipase D. (Gene Ontology, GO_0031584))
ALOX12, ALOX15, ALOX15B, CYP4F3, PTGR1 (lipoxin A4 metabolic process; The chemical reactions and pathways involving lipoxin A4. Lipoxin A4 is a C20 hydroxy fatty acid having (5S)-, (6R)- and (15S)-hydroxy groups as well as (7E)- (9E)-, (11Z)- and (13E)-double bonds. (Gene Ontology, GO_2001302))
CTSL, MMP12 (elastin catabolic process)
SLC18A2 (somato-dendritic dopamine secretion)
IDUA (heparin proteoglycan catabolic process)
AANAT, ASMT (melatonin metabolic process; The chemical reactions and pathways involving melatonin (N-acetyl-5-methoxytryptamine). (Gene Ontology, GO_0030186))
HPRT1, PRTFDC1 (guanine biosynthetic process; The chemical reactions and pathways resulting in the formation of guanine, 2-amino-6-hydroxypurine, a purine that is one of the five main bases found in nucleic acids and a component of a number of phosphorylated guanosine derivatives whose metabolic or regulatory functions are important. (Gene Ontology, GO_0046099))
BGLAP, KAT2A, TAPT1, TMEM119, TNN (regulation of bone development; Any process that modulates the frequency, rate or extent of bone development. (Gene Ontology, GO_1903010))
EGR1, PDGFB (response to mycophenolic acid; Any process that results in a change in state or activity of a cell or an organism (in terms of movement, secretion, enzyme production, gene expression, etc.) as a result of a mycophenolic acid stimulus. (Gene Ontology, GO_0071505))
TCF21 (bronchiole development; The biological process whose specific outcome is the progression of a bronchiole from an initial condition to its mature state. This process begins with the formation of the bronchiole and ends with the mature structure. A bronchiole is the first airway branch that no longer contains cartilage; it is a branch of the bronchi. (Gene Ontology, GO_0060435))
APP, C1D, GRN, PSEN1 (astrocyte activation involved in immune response)
SLC25A19 (deoxynucleotide transport; The directed movement of a deoxynucleotide, a deoxyribonucleoside in ester linkage to phosphate, commonly at the 5' position of deoxyribose, into, out of or within a cell. (Gene Ontology, GO_0030302))
PLA2G15, PLA2G6, PNPLA8 (phosphatidylethanolamine catabolic process; The chemical reactions and pathways resulting in the breakdown of phosphatidylethanolamine, any of a class of glycerophospholipids in which a phosphatidyl group is esterified to the hydroxyl group of ethanolamine. (Gene Ontology, GO_0046338))
ABI3, LRFN4, LRRC4B (regulation of postsynaptic density assembly)
RAB13 (establishment of Sertoli cell barrier; Establishment of a structure near the basement membrane in adjacent Sertoli cells of the seminiferous epithelium for maintaining spermatogenesis. The structure consists of tight junctions, basal ectoplasmic specializations, and desmosome-like junctions. (Gene Ontology, GO_0097368))
EXTL3, REG3A (positive regulation of detection of glucose)
GREM1, PHF7, TNFAIP3 (negative regulation of osteoclast proliferation; Any process that decreases the rate, frequency, or extent of the multiplication or reproduction of osteoclasts, resulting in the expansion of an osteoclast cell population. (Gene Ontology, GO_0090291))
MTMR1, MTMR2, MTMR3, MTMR9 (regulation of phosphatidylinositol dephosphorylation; Any process that modulates the frequency, rate or extent of the chemical reaction involving the removal of one or more phosphate groups from a phosphatidylinositol. (Gene Ontology, GO_0060304))
WNT1, WNT3A, WNT4 (positive regulation of dermatome development; Any process that increases the rate, frequency, or extent of the progression of the dermatome over time, from its initial formation to the mature structure. The dermatome is the portion of a somite that will form skin. (Gene Ontology, GO_0061184))
MYO9B, SNX1, SNX2, WASF1 (lamellipodium morphogenesis; A process that is carried out at the cellular level and in which the structure of a lamellipodium is organized. (Gene Ontology, GO_0072673))
DCTPP1 (dTTP catabolic process)
A1CF, APOBEC1, HNRNPAB, SYNCRIP, TDG (chromosomal 5-methylcytosine DNA demethylation pathway)
CLDN15, CLDN2, ENPP7, EPB41, HAMP (regulation of intestinal absorption)
